# Human betaherpesvirus 6 U77 helicase helicase/primase complex

Organism: Homo sapiens
Source: Enrichr library Virus-Host PPI P-HIPSTer 2020
Set type: human proteins that interact, or are predicted to interact, with a virus or viral protein
Resource: http://phipster.org/

Genes (22):
- AP2A1 (adaptor related protein complex 2 subunit alpha 1)
- ARHGEF4 (Rho guanine nucleotide exchange factor 4)
- ATM (ATM serine/threonine kinase)
- BRCA1 (BRCA1 DNA repair associated)
- CUL3 (cullin 3)
- ELAVL1 (ELAV like RNA binding protein 1)
- GRB2 (growth factor receptor bound protein 2)
- RB1 (RB transcriptional corepressor 1)
- RBL1 (RB transcriptional corepressor like 1)
- RBL2 (RB transcriptional corepressor like 2)
- SFN (stratifin)
- SRC (SRC proto-oncogene, non-receptor tyrosine kinase)
- STAT1 (signal transducer and activator of transcription 1)
- STAT3 (signal transducer and activator of transcription 3)
- TP53 (tumor protein p53)
- YWHAB (tyrosine 3-monooxygenase/tryptophan 5-monooxygenase activation protein beta)
- YWHAE (tyrosine 3-monooxygenase/tryptophan 5-monooxygenase activation protein epsilon)
- YWHAG (tyrosine 3-monooxygenase/tryptophan 5-monooxygenase activation protein gamma)
- YWHAH (tyrosine 3-monooxygenase/tryptophan 5-monooxygenase activation protein eta)
- YWHAQ (tyrosine 3-monooxygenase/tryptophan 5-monooxygenase activation protein theta)
- YWHAZ (tyrosine 3-monooxygenase/tryptophan 5-monooxygenase activation protein zeta)
- YY1 (YY1 transcription factor)
